transmedullary neuron Tm8
Drosophila melanogaster, Alliance of Genome Resources curated wild-type expression

Transmedullary wide-field neuron that terminates in lobula layers 5 and 6 with bleb-type arborizations. It displays fine arborizations in medulla layers M4, M6, M8 and M9, and has bleb-type arborizations in layers M4 and M8 (Morante and Desplan, 2008; Fischbach and Dittrich, 1989). It is a cholinergic neuron (Varija Raghu et al., 2011).

Identifier: FBbt:00003796
Synonyms: Tm8
Parent terms: is a wide field transmedullary neuron; is a adult cholinergic neuron

Genes expressed here (2):
- ChAT (Choline acetyltransferase): (adult stage, in situ reporter) PMID:21120933
- ey (eyeless): (adult stage, in situ reporter) PMID:18403201
